# cutaneous porphyria

Organism: Rattus norvegicus
Source: Rat Genome Database disease ontology annotations
Evidence codes: IAGP association of genotype and phenotype; ISO sequence orthology; ISS sequence or structural similarity

An autosomal recessive porphyria that is due to a deficiency of UROPORPHYRINOGEN III SYNTHASE in the BONE MARROW; also known as congenital erythropoietic porphyria. This disease is characterized by SPLENOMEGALY; ANEMIA; photosensitivity; cutaneous lesions; accumulation of hydroxymethylbilane; and increased excretion of UROPORPHYRINS and COPROPORPHYRINS.

Genes annotated directly (4):
- Alas2 (5'-aminolevulinate synthase 2): severity, ISO PMID:21653323
- Fech (ferrochelatase): ISO PMID:1184741; ISO PMID:8601739
- Gata1 (GATA binding protein 1): ISO from ClinVar PMID:11809723
- Uros (uroporphyrinogen III synthase): ISO from CTD; ISO from OMIM; ISO from ClinVar PMID:11254675; 2 more | susceptibility, IAGP PMID:30454868

Identifier: DOID:13271
Synonyms: CEP; congenital erythropoietic porphyria; deficiency of uroporphyrinogen III synthase; Erythropoietic Porphyrias; Gunther's Disease; Gunther Disease
Parent terms: is a porphyria; is a Genetic Skin Diseases
